Organism: Homo sapiens
Source: Gene Ontology annotations
Aspect: biological process
Evidence codes: ISS sequence or structural similarity

Genes annotated directly (1):
- REST (RE1 silencing transcription factor): involved in, ISS

GO term: negative regulation of dense core granule biogenesis
Any process that stops, prevents or reduces the frequency, rate or extent of dense core granule biogenesis.
Identifier: GO:2000706
Parent terms: is a negative regulation of cellular process; is a regulation of dense core granule biogenesis
Regulates: negatively regulates dense core granule biogenesis
